Organism: Homo sapiens
Source: Harmonizome dataset Pathway Commons Protein-Protein Interactions
Set type: interacting protein
Association: protein-protein associations from low-throughput or high-throughput protein-protein interaction data
Measurement: association by data aggregation

Genes (648):
AARD, AARSD1, ACTA2, ACTB, ACTBL2, ADAR, ADD1, ADD3, AHNAK, AKAP8, ALDOA, ALPP, ALYREF, ANXA2, AP1B1, AP2A1, AP2A2, AP2B1, APEX1, ARF1, ARG1, ARHGEF2, ARID3A, ARID3B, ARPC4,
ARPC5, ASF1A, ASF1B, ASPH, ATIC, ATP6V0D1, ATR, ATRIP, AZU1, BAG1, BAG2, BANF1, BBX, BCAP31, BCAS2, BCLAF1, BLM, BUB3, C19orf53, CALD1, CALR, CAMSAP3, CANX, CAPRIN1, CAPZA1,
CAV1, CCAR1, CCDC59, CCDC86, CCNE1, CCNE2, CCNH, CDC5L, CDH1, CDK7, CDKN2AIP, CELF1, CENPV, CGGBP1, CHD1L, CHD4, CHERP, CHLSN, CHTF18, CIRBP, CKAP5, CKB, CLINT1, CLTC, CMAS,
CMSS1, CNBP, COA5, COBL, COPA, CPSF1, CPSF7, CRCP, CSNK1A1, CSNK1A1L, CSNK2A2, CTCF, CTNNBIP1, CTSG, CTTN, CUL1, CUL3, DAZAP1, DDB1, DDB2, DDX1, DDX17, DDX18, DDX21, DDX23,
DDX28, DDX3X, DDX46, DDX5, DDX54, DDX6, DECR2, DHPS, DHX15, DHX36, DHX9, DIDO1, DIS3L2, DNA2, DNAJC9, DNTTIP1, DR1, DRAP1, DSP, DTX3L, DUS3L, E2F4, EDC4, EEF1A1, EEF1A2,
EEF1D, EEF1G, EFTUD2, EGFR, EIF1B, EIF2S1, EIF2S2, EIF4H, ELAVL1, EMD, EMG1, ENO1, EPB41, EPB41L2, EPB41L5, EPRS1, ERCC6L, ERGIC1, ERI1, ESRP2, ESYT1, EWSR1, EXOSC1, EXOSC10, EXOSC2,
EXOSC4, EXOSC5, EXOSC6, EXOSC7, EXOSC8, EXOSC9, FARP1, FBH1, FBL, FKBP15, FLNA, FN1, FOXK1, FTSJ3, FUBP3, FUS, FYCO1, FYTTD1, G3BP1, G3BP2, GAPDH, GDF15, GEMIN4, GEMIN5, GFAP,
GLUD1, GPATCH4, GRPEL1, GTF2H3, GTF2I, GTF3C2, H1-0, H1-10, H1-2, H1-3, H1-4, H1-5, H2AC19, H2AC25, H2AX, H2AZ1, H2BC1, H2BC12, H2BC3, H3-3A, H4C6, HCFC1, HERC2, HLA-B, HLTF,
HMGA1, HMGA2, HMGB1, HMGB2, HMGB3, HNF1A, HNRNPA0, HNRNPA1, HNRNPA2B1, HNRNPA3, HNRNPAB, HNRNPC, HNRNPCL1, HNRNPD, HNRNPDL, HNRNPF, HNRNPH1, HNRNPK, HNRNPL, HNRNPM, HNRNPR, HNRNPU, HNRNPUL1, HP1BP3, HSF1,
HSPA1B, HSPA5, HSPA7, HSPA8, HSPA9, HSPB1, HSPD1, IGF2BP1, IGF2BP3, ILF2, ILF3, IMPDH2, INTS1, INTS3, INTS6, IQGAP1, ITGB1, KCNAB2, KDM1A, KHDRBS1, KIF5B, KIFC1, KLF16, LAMA5, LDHA,
LDHB, LIG3, LIMA1, LIMCH1, LIN28B, LLGL2, LMAN2, LMNA, LMO7, LUC7L2, LYZ, MACF1, MAP4, MARCKS, MARK2, MATR3, MAZ, MCM2, MDC1, MED4, MEN1, METTL17, MGME1, MGMT, MIDEAS,
MNAT1, MND1, MNDA, MON1B, MORF4L2, MOV10, MPG, MPO, MPRIP, MRE11, MRFAP1, MRPS2, MRPS23, MRPS9, MSH2, MSH3, MSH6, MSI2, MTHFD1, MTREX, MYH10, MYH11, MYH9, MYO1B, MYO1C,
MYO1E, MYO1F, MYOF, NAPA, NBN, NDUFAF7, NEURL4, NFAT5, NIF3L1, NIPBL, NOL7, NONO, NOP9, NPM1, NTHL1, NTPCR, NUCLEOLIN, NUDT21, NUMA1, NUSAP1, NXF1, PABPC1, PABPC4, PABPN1, PAIP1,
PAK5, PARP1, PARP12, PARP14, PARP2, PARP3, PARP9, PATL1, PCBP1, PCF11, PCMTD1, PCNA, PDS5A, PEG10, PELP1, PES1, PFN1, PGAM5, PGRMC1, PKIG, PKP3, PNKP, POLA1, POLA2, POLB,
POLD1, POLD2, POLD3, POLD4, POLDIP3, POLE, POLE2, POLG, POLG2, POLR1A, POLR1B, POLR1C, POLR1D, POLR2E, POLR2H, POLR3A, POLR3B, POLR3C, POLR3D, POLR3E, POLR3F, POLR3H, POLRMT, POU2F1, PPIA,
PPP1CC, PPP1R10, PPP1R12A, PPP2CA, PRDX1, PRDX2, PRDX6, PRIM1, PRIM2, PRKDC, PRPF19, PRPF40A, PRPF6, PRPF8, PRRC2A, PSIP1, PSMC3IP, PTBP1, PTRH1, PURB, RAB10, RAB11B, RAB13, RAB14, RAB1A,
RAB2A, RAB35, RAB5C, RAB6A, RAB6B, RAB7A, RAB8A, RAD21, RAD50, RAD51, RAD51C, RAD52, RAI14, RALY, RAVER1, RBFOX2, RBM10, RBM14, RBM15, RBM25, RBM26, RBM27, RBM28, RBM3, RBM39,
RBM4, RBMS1, RBMX, RECQL, REPIN1, RFC1, RFC2, RFC3, RFC4, RFC5, RFWD3, RIF1, RMC1, RMI1, RMI2, RNASE3, RNASEH1, RNMT, RPA1, RPA2, RPA4, RPL10L, RPL13A, RPL15, RPL17,
RPL18, RPL18A, RPL19, RPL22, RPL23, RPL23A, RPL24, RPL26, RPL26L1, RPL27A, RPL31, RPL32, RPL35, RPL36A, RPL37, RPL38, RPL4, RPL6, RPL7, RPL8, RPLP0, RPRD1B, RPRD2, RPS10, RPS11,
RPS13, RPS14, RPS15A, RPS17, RPS18, RPS19, RPS2, RPS23, RPS24, RPS25, RPS26, RPS28, RPS29, RPS3, RPS3A, RPS4X, RPS4Y1, RPS4Y2, RPS5, RPS6, RPS7, RPS8, RPS9, RPUSD3, RSL1D1,
RTCA, RTCB, RTEL1, RTN4, RTRAF, RUVBL2, SATB1, SCAF4, SCAMP3, SEC13, SEC22B, SEC23B, SEC24B, SEH1L, SERPINB12, SET, SF3A1, SF3B1, SF3B2, SF3B3, SFPQ, SLFN11, SMARCA5, SMARCAL1, SMARCC2,
SMC1A, SMC2, SMC3, SMC4, SNRNP200, SNRNP40, SNRPA1, SNRPB, SNRPB2, SNRPD2, SNRPD3, SOX9, SPATS2L, SPTAN1, SPTBN1, SRBD1, SRP14, SRP9, SRSF2, SRSF3, SRSF4, SRSF5, SRSF6, SRSF7, SSB,
SSBP1, STRBP, SUB1, SYCP2, SYMPK, SYNCRIP, SYNE1, TAF15, TAGLN2, TARDBP, TCERG1, TCOF1, TDP1, TECPR1, TERF2, TEX10, TEX15, TFAM, TFE3, TFPI, TFRC, THAP11, THOC1, THOC2, THOC6,
THOC7, THRAP3, THYN1, TIA1, TIAL1, TIMELESS, TIMM13, TIPIN, TMEM214, TMEM33, TMPO, TOP1, TOP2A, TOP2B, TOP3A, TPM2, TPM3, TPM4, TPX2, TRAF6, TRIM28, TRIP12, TRMT6, TSC22D1, TSLIG2,
TSLIG3A, TSLIG3B, TSR1, TTN, TUBA1B, TUBA1C, TUBA4A, TUBB, TUBB4B, U2SURP, UBA52, UBC, UBXN1, UHRF1, UNC45A, UNG, USP10, USP7, VHL, WAPL, WASHC4, WASHC5, WDHD1, WDR3, WDR33,
WDR82, WRN, XPA, XRCC1, XRCC5, XRCC6, XRN1, XRN2, YBX1, YBX3, YTHDF1, YTHDF2, YTHDF3, YWHAE, YWHAZ, ZC2HC1A, ZC3HAV1, ZCCHC8, ZFP91, ZFR, ZNF598, ZNF638, ZNF787

Gene list: RPA3
replication protein A3, 14kDa.  (NCBI Entrez Gene Database, 6119)
Link: http://www.ncbi.nlm.nih.gov/gene/6119
